Set: Angiofollicular lymph hyperplasia
Species: Homo sapiens
Database: Enrichr library Rare Diseases GeneRIF Gene Lists
Set type: genes associated with a disease
Resource: https://www.ncbi.nlm.nih.gov/gene/about-generif

Genes (31):
PRPF6, TUBB3, BRAF, IL6R, MS4A1, DNMT3A, NPM1, CXCL13, VEGFA, ID1, RSPH9, GCSAM, CCND1, NLRX1, CDK6, TGFBR2, XBP1, MYC, PTEN, IL21, SKP2, IL6, AR, TBX21, NR3C1,
MKI67, DNAJB11, IL6ST, TGFB1, PDCD1, FCGR3A
